Organism: Mus musculus
Source: Mouse Genome Informatics, Mammalian Phenotype annotations of single-gene genotypes

Genes whose perturbation gives this phenotype (12):
- Ahr (aryl-hydrocarbon receptor): Ahr<tm1Gonz>/Ahr<tm1Gonz> PMID:9396142
- E2f3 (E2F transcription factor 3): E2f3<tm1Lees>/E2f3<tm1Lees> PMID:11909960
- Trex1 (three prime repair exonuclease 1): Trex1<tm1Tld>/Trex1<tm1Tld> PMID:15254239; Trex1<tm1.1Fwpe>/Trex1<tm1.1Fwpe> PMID:25848017
- Tgfb1 (transforming growth factor, beta 1): Tgfb1<tm1N>/Tgfb1<tm1N> PMID:8421714
- Ackr3 (atypical chemokine receptor 3): Ackr3<tm1Jgo>/Ackr3<tm1Jgo> PMID:18442043
- F3 (coagulation factor III, tissue factor): F3<tm1Dwr>/F3<tm1Dwr> PMID:15961065
- Myh6 (myosin, heavy polypeptide 6, cardiac muscle, alpha): Myh6<tm1Jse>/Myh6<tm1Jse> PMID:9884344
- Mir1a-2 (microRNA 1a-2): Mir1a-2<tm1Dsr>/Mir1a-2<tm1Dsr> PMID:17397913
- Serpinc1 (serine (or cysteine) peptidase inhibitor, clade C (antithrombin), member 1): Serpinc1<tm1Dwr>/Serpinc1<tm1Dwr> PMID:14592998
- Jup (junction plakoglobin): Jup<tm1Kem>/Jup<tm1Kem> PMID:8954745
- Sema3a (sema domain, immunoglobulin domain (Ig), short basic domain, secreted, (semaphorin) 3A): Sema3a<tm1Mcf>/Sema3a<tm1Mcf> PMID:8849723
- Foxp3 (forkhead box P3): Foxp3<sf>/Y PMID:2053595

Phenotype: abnormal atrial thrombosis
any anomaly in the formation or presence of one or more thrombi in the atria of the heart
Identifier: MP:0001855
Synonyms: abnormal cardiac atrial thrombosis; abnormal heart atrial thrombosis; abnormal heart atrium thrombosis
Parent terms: is a abnormal cardiac thrombosis
